Organism: Schizosaccharomyces pombe
Source: PomBase single-locus phenotype annotations

Genes whose perturbation gives this phenotype (3):
- ssp1 (calcium/calmodulin-dependent (CaMKK) protein kinase Ssp1): ssp1delta (deletion, Western blot assay) PMID:25081204
- prz1 (calcineurin-responsive transcription factor Prz1): prz1delta (deletion, Western blot assay) PMID:25081204
- cfr1 (CHS5-like protein Cfr1): cfr1delta (deletion, Western blot assay) PMID:39540318

Phenotype: normal protein phosphorylation during cellular response to calcium ion
A cellular process phenotype observed in the vegetative growth phase of the life cycle in which the phosphorylation of one or more specific proteins is normal (i.e. indistinguishable from wild type) during a cellular response to calcium ions.
Identifier: FYPO:0004450
Synonyms: normal protein phosphorylation during cellular response to calcium; normal protein phosphorylation during cellular response to calcium ion during vegetative growth
Parent terms: is a normal protein phosphorylation during vegetative growth
